Organism: Caenorhabditis elegans
Source: WormEnrichr library GO Biological Process 2018
Set type: genes annotated to a Gene Ontology biological process

Genes (18):
- aex-1 (C2 domain-containing protein aex-1)
- aex-3 (MAP kinase-activating death domain protein)
- dyb-1 (Dystrobrevin-1)
- dys-1 (Dystrophin;Dystrophin-1)
- egl-21 (Carboxypeptidase E)
- egl-3 (Neuroendocrine convertase 2)
- egl-30 (Guanine nucleotide-binding protein subunit alpha)
- egl-8 (1-phosphatidylinositol 4,5-bisphosphate phosphodiesterase;1-phosphatidylinositol 4,5-bisphosphate phosphodiesterase beta egl-8;Phosphoinositide phospholipase C)
- gar-3 (Muscarinic acetylcholine receptor gar-3)
- nca-2 (Ion transport domain-containing protein)
- rho-1 (Ras-like GTP-binding protein rhoA)
- ric-3 (Resistance to inhibitors of cholinesterase protein 3)
- sphk-1 (Sphingosine kinase 1)
- unc-10 (Rab-3-interacting molecule unc-10)
- unc-29 (Acetylcholine receptor subunit beta-type unc-29)
- unc-73 (CRAL-TRIO domain-containing protein;DH domain-containing protein;Rho guanine nucleotide exchange factor 26;Triple functional domain protein)
- unc-75 (RRM domain-containing protein)
- unc-77 (Sodium leak channel NALCN)

Set: positive regulation of synaptic transmission, cholinergic (GO:0032224)
